Organism: Homo sapiens
Source: Harmonizome dataset Klijn et al., Nat. Biotechnol., 2015 Cell Line Gene Expression Profiles
Set type: cell line
Association: gene-cell line associations by differential expression of gene across cell lines
Measurement: gene expression by RNA-seq

High expression (704):
HSPH1, BRCA2, CHRAC1, ST3GAL1, GJC2, AGO2, MIR4750, VSIG10L, DGKH, MKI67, AKR7L, SLC23A3, ARHGAP11A, OIP5, TRAPPC9, RHBDF1, TAF15, SULT2B1, XPO4, ALPK3, LOC100128416, DHRS11, HIRA, DSCC1, PARP4,
ZNF321P, MYO19, LOC283335, LNX2, ZNF816-ZNF321P, UPF2, RNF6, SNORA64, DGCR11, FER1L4, FAM91A1, EOLA2-DT, ADAP1, UQCC3, PAQR5, LOC100129104, INO80, BAIAP2-DT, SBSPON, GTF3A, ARVCF, EPS8L1, CALML4, TMEM54, TRNP1,
SELENOW, ZNF587, EFNA2, LOC100508782, LRP8, CLCN2, PIF1, TPRG1L, LIMS2, AGRN, GNB1L, SAMD10, MLLT6, SKA3, CMTR2, PDZD8, MYO18A, RAD21, ATAD2, NUDC, SIGIRR, POLR1G, INCENP, IRAK1, RBM41,
ARHGAP11B, ROCK2, NUDT4B, ENC1, KNSTRN, CHRNA10, RANBP1, RAD21-AS1, CRIPAK, ZBTB3, ACACA, LOC145694, PDS5B, GPD1, CDK8, GATD1, POMP, CCNB2, STK39, PGGHG, CATSPER2, TSPAN1, RASSF7, PKP4, UTP23,
GALNT12, SNORD12B, NAPRT, NBEAL1, GCC2, MZF1, ZNF169, CYP3A5, FANCI, BTNL9, USPL1, LOC100287896, MIR1306, SAPCD2, SLC67A1, SLC7A1, SNORA56, ONECUT2, LAD1, MYH14, LOC100131691, NF1, CARD9, MUC3B, CDHR5,
EFNB1, MMEL1, MARK2, DENND2D, RTL10, LOC100506458, LMTK1, MUC12, PAN3-AS1, ARHGAP23, USF3, POLR1D, TBX10, TANK, BLOC1S3, ZNF592, TSPAN3, SNORA27, RSPH1, DDAH1, FHIP1B, SEMA4G, DNM1, LIPT2, BRI3BP,
PTPRB, SGK2, IRF3, AKR7A3, RNF32, SNORD101, FA2H, LOC100288637, EIF3J, LOC729737, BORA, PRICKLE4, FAM135A, HSPA12B, GCGR, LIG3, TUBGCP4, TPPP, SLC44A4, WASHC5, DHX34, NOXO1, DKC1, MYRF, MUC3A,
SORD, NPIPB11, EML4, VWA1, MTIF3, NOX1, EIF3B, FUT4, ZNF628, PRXL2B, NUP98, SMPD3, CENPK, TMEM62, SLC1A1, ZNF888, UBR1, SEH1L, SLC16A5, SLC25A22, CSE1L, CISD3, MNS1, MTBP, ADGRG4,
KIF20B, LOC100130428, MROH6, SUZ12, SAMD12, MTAP, DGCR8, HNRNPUL2, SLC67A1-AS, TFDP1, NUDT4, RAB11A, LOC100287497, PHLDA2, AKT1S1, ACSL5, CFAP44, PIGW, MIR1229, ZNRF3, SNORD18C, CCDC61, SLC45A4, LOC100129534, PPIP5K1,
HOXB9, PIK3R1, C11ORF48, PROZ, TMEM191A, TOR4A, PIK3C2A, SLC12A2, RNF43, ARHGAP32, WASH3P, EPHB4, DET1, PIWIL4, KIAA1958, ABCA15P, THOC2, UBE2K, SPTY2D1, THAP10, ZHX1, ASAP2, MRPL13, MIR548AA1, ZFAND2B,
PABPC1L, NYNRIN, SIPA1L3, KRT18, CHIC1, C9orf163, EOLA1-DT, IFT88, METTL2B, MIR548D1, NLE1, LOC286437, MIR3610, EIF1AX, MPHOSPH8, TP53TG5, POLQ, SPATA6L, DOK4, TRIM54, ATP6V1B1, ANKRD10-IT1, PTK2, LIME1, GLB1L2,
NR1H3, LGALS4, LPCAT4, ABCC3, FAM81A, TBC1D31, ZDHHC20, GRTP1, ARHGAP35, SMC1A, LOC100288778, CRACR2B, PTPRH, MMRN2, PTPN4, LIN7C, ESAM, U2AF2, GPR35, GRAMD1B, SNORD12, ZHX1-C8orf76, ZNF239, HSPA8, ABCA2,
PRR12, AGMAT, LIPE, HMGA1, AKAP11, GREP1, PSMD12, SLC18A2, MRPL57, NTAQ1, NECTIN2, NKPD1, KNL1, SPATA13, HNRNPA2B1, TICRR, ENOPH1, KLF5, NOP14, STARD10, LPCAT2, MIR4701, ANXA4, MICU2, ETS2,
RPP38-DT, ACTR3B, EHF, UTP6, PAN3, FLJ45513, MAL2, ANP32A-IT1, MYORG, MAPKAPK5, DIAPH2, TAF2, AMD1, PRKD2, SLC45A3, GPX2, BPTF, LMO4, LOC100507564, SACK1D, RABL6, PLEKHG6, XPO1, ZNF524, CORO2A,
LYPLA2, SOCS7, TAF4, SFXN5, RDH13, LOC100506114, GTF2H1, HAUS7, TATDN1, SSH3, DNAAF10, KRT8, TUBB1, MIR3176, H2AX, SNORD89, CCNF, KANSL1L, HSPA4L, ZNF587B, METTL15, ENTR1, RAB20, BCKDHB, CDK12,
PPIL6, AQR, TRIM44, PLCB3, FAM47E, PITPNC1, NOL11, NCAPD3, PRELID2, DDX46, PGCKA1, PYGB, BRCC3, CEP83, ATP2C2, NUCLEOLIN, CTU1, SFXN2, RHOT1, LPIN2, LRCH1, AP1B1, DLGAP1-AS2, ZBTB7A, ECT2,
EXPH5, PHRF1, SPG21, PMM2, DIDO1, TOMM40, PAK1, SMG1, MZT1, CUL4A, SMPD2, DPP3, HERC2P9, ELL3, GMDS, RGL3, PCSK6, LOC100294341, RASGRF2, INPP1, LCOR, LOC100506499, ACRV1, MRPL45, ARL17A,
PRR5L, HSPD1, NEU3, SNORA5B, MISFA, NPIPB3, DFFB, SNORA1, TMEM74B, NAA50, IVD, CLN6, TNK2, CA9, PLEKHA6, ABHD2, RDM1, TM9SF3, ZNF710, ING5, CKAP5, ATE1, SQLE, ZDHHC11B, SMG9,
RGS2, USP12, STAG3L3, MIR1304, ARHGEF16, CARNS1, ZNF816, AIFM3, PCNX3, EIF3H, UVSSA, LINC01311, NUFIP2, BHLHE41, EIF3J-DT, CLMB, ITPR3, EPPK1, HNRNPUL2-BSCL2, LOC286190, TMEM33, PLK4, CSTF2, RPL21, NADSYN1,
ETFB, ENO1-AS1, VPS37C, S100A10, BMP4, STIP1, SPRED1, OGFRP1, KCNQ1OT1, SLC4A2, ZDHHC8, CAPN12, CCNA2, SMIM5, IFFO2, KIF23, CRIP1, ERF, KCNQ1, PLAAT3, SLC12A8, ANP32AP1, NOL4L, GSPT1, SNORA5A,
HSP90AB2P, ZNF33B, SGPP2, C8orf76, RHEB, IDE, ZNF488, SNORD102, FERMT1, ACSM3, CIDEC, SNORA21, UBE3C, UCHL3, FBXO41, SPNS2, PRRG2, SLC35F2, CMTM4, SNORA52, SERPINF2, ASL, UBE2M, BUB1B, ZNF28,
KIF9, DGKQ, GPT, DPY19L1P1, EI24, RAD51-AS1, CDIN1, PVR, SLC2A1-DT, MIR4695, XIAP, NSUN5P2, SPHK2, SLC10A5, BLTP2, LINC01004, ZNF565, LMNA, TMEM168, PRO0611, TUBB4B, PATJ, VWA8, MIR3153, TBXAS1,
HUWE1, DUSP18, C15orf62, PUSL1, HNRNPL, SNORD73A, SNORD63, UBL4A, TRIB1, ATAD3C, DPAGT1, SMAGP, XRCC2, MTMR10, GTPBP6, AVL9, SNUPN, SNORA71A, PUS7, CD82, TMEM238, CTAGE7P, CYRIB, CCDC32, MLEC,
PDE3B, MAGI3, ZDHHC5, TMEM123, HNF1A, CYFIP1, CATSPER2P1, PLXNB1, ACTL10, TANGO2, SLC12A7, SP6, ULK3, PHF20L1, SLC1A5, TMUB1, SNORD18B, FCGBP, DERL1, IRF7, RAB11FIP4, ZNF614, NBEAL2, IPO7, CHTF8,
PLEKHA1, AURKA, FLJ38717, EIF4G2, ANO9, TOP2A, RAP1GAP, ATE1OSP, SLC39A5, VKORC1L1, LOC100506606, CHRNA5, RASSF3, ERN2, TALDO1, ADPGK-AS1, HSDL2-AS1, IPO11, PGAP2, LRP5, MIPEP, TREX2, TGOLN2, FAM120A, LOC440600,
BIRC6, TRIM66, TMEM143, FRY, NOLC1, OSBPL5, ANO1, TLNRD1, SPG11, MIR4754, GDPGP1, ZFAT-AS1, GTF2A2, PELI1, COX7A1, TXNRD2, NCBP1, SCAF1, LIN54, NUP58, CFL1, BEND3, SIGMAR1, VIL1, RBM33,
INF2, LOC100652925, LACTB2, VIPR1, PANK1, PEX11A, RGS3, RAD51D, KPNA2, CRPPA, TNPO3, SLC6A8, RNASET2, LOC399900, CRCP, SNORD6, ZNF780A, VPS13A-AS1, RALGAPA2, LMBR1, SLC41A2, IFI27, ADAM1A, SMG1P3, LOC100287290,
ZXDC, EME2, ACTR3C, S100A5, ZNF600, CHEK2, NNAT, FAR2, POLG, ACAD9, STK24, CPAP, ZSCAN29, CDK1, HOXA5, KLHL31, MAD2L1, LRRK1, GID8, SH3BGRL2, IFI6, HSPA1B, LRBA, PLK1, SNORA71C,
DDI2, BRD9, ANP32CP, TBC1D30

Low expression (727):
FBXO6, ZXDB, FUS, GPR155, ATP6V1B2, GOLGA7, ZFR2, CGGBP1, BNIP3L, ZFYVE1, ARL2BP, LOC728752, ZFHX2, HLTF, SLC25A34, SARAF, TYW2, HLA-L, HACE1, PXK, TLL2, SEMA6C, ELOVL5, VDAC3, TBKBP1,
LSM1, BRF2, WBP2, ASH2L, COMMD1, DCTN2, MAPK8IP2, ADGRA2, C3orf38, ATP6V1E2, SH3BP5, HOOK3, TEX56P, RECK, ZNF566, NFE2, NR4A3, CDC23, FAM24B-CUZD1, SOS2, SNTA1, LYRM9, CHMP7, PCM1, APLF,
LOC400590, ZNF260, SCPEP1, ID3, WDR83OS, ABCC5, CRYZL1, MVB12B, FAM234B, SSR4P1, EXTL3, IL27RA, ARMH1, R3HCC1, IRAK1BP1, GSTM1, PNPLA3, BABAM1, TGFBR3L, WHRN, OGFRL1, NTAN1, VPS37A, RAB11FIP3, STON1-GTF2A1L,
BAG4, CERCAM, SAT2, S1PR2, IGDCC4, TCEA2, TEKT4P2, NEDD8-MDP1, MSX1, H2BC6, TOMM40L, ZFP14, ECI2, FUT8, LINC00652, FNTA, FBXL2, KHDC1, WDR83, DZIP1L, ZFP30, FADS2, LOC100507002, NEDD8, SOCS1,
NDUFA13, ZNF567, RIN3, DNAH12, CCAR2, MDGA1, DEGS1, NENF, ZNF75A, CLTCL1, MAN2B1, ELP3, KAT6A, RIMKLB, APOBEC3F, GRAMD1A, CSF1R, ATP10D, TNKS, IFNAR1, RNF187, HGSNAT, ZNF362, SKIDA1, AMZ2,
NR1I3, LPIN1, YPEL5, NSD3, NINL, RTL8C, LYSMD1, CAPN3, RBM20, CEP85L, OSBPL6, RNF215, TTN, SELPLG, STOM, MXRA7, LOC100507501, SYNE3, GDAP1, TMEM268, CCR10, SEPTIN6, BLVRA, GOLGA6L5P, MYO5A,
NR4A2, COPE, TNFSF4, GGH, RIMS3, CPT1B, CIMIP2B, KLHDC8B, SOCS3, ZDBF2, KLC1, LOC100506990, ROPN1L, JKAMP, GAA, ARTN, NR3C1, PKIG, ERLIN2, FAM120B, ADA, TMCC2, PTPRU, CCDC88A, DUSP10,
RNF170, RAB8B, ACTR10, NDST1, EAPP, KLHL41, HADHB, ERO1B, TM2D2, GXYLT2, RAB9A, UBL5, FLYWCH2, ZXDA, PROX2, NLGN3, TIAM1, COL5A2, OAT, FBXO27, BEX3, DCAF5, HSPA13, MIR4469, PLEKHO1,
ZNF610, CSRNP2, COL7A1, LRP4-AS1, RNF14, SEMA4F, CLEC2D, FAM171B, LOC100507373, BOLA3-DT, KLRG1, GAMT, IKBKB, SMPD1, TPST1, FAM167A, CCDC102B, ZNF461, BLMH, TIGD7, LOC100287329, KLHDC1, ZNF480, GALNT1, VPS45,
LRP3, TOX4, CCDC136, CBS, KATNAL1, ICA1L, CD99, H3C2, PJA2, FAXC, CNOT7, PCNX4, ARID3C, ZNF605, FZD2, OLFM2, STON1, ZNF395, ADCY9, PDE6G, ATP6AP2, ZNF529, STIMATE-MUSTN1, RHBDL3, DDHD2,
MOB3A, CGRRF1, SOAT1, FUT8-AS1, LOC100287015, SEC22C, SLX1A, FCER1G, INKA1, HCFC2, POLR3D, PRCP, MDH1, GPAT4, PLPBP, NLRP1, TRAFD1, C1QL4, ATP5PO, GET3, MYL6B, ENTPD4, MITF, ANGPT2, RASSF2,
P2RX5, FHIP2B, RNF20, NKAIN1, FERMT2, CPE, PPP2CB, MRI1, FAT2, TMEM59L, SNW1, SMIM19, MCPH1, RAB6B, SEPT5-GP1BB, CORIN, FBXO16, EIF4EBP1, GINS4, SELENON, DRG1, SLC8B1, MCUB, FBXO44, RNASEK-C17orf49,
SRGAP3, MSH4, HSD17B14, KCND1, SUSD5, NUCB2, CILP2, DISC1, GBE1, CYLD, RAB38, SUGCT, TMEM45A, ITGA5, ZNF654, GJC1, SGCE, LANCL1, ZNF358, DAD1, DYRK3, HVCN1, TP53INP2, HYCC1, HTR7P1,
HAX1, DPF1, PSMB4, NDUFA11, CPPED1, LOC100093631, MBOAT2, DIRAS1, KIF17, THEMIS2, SEPTIN5, CNTNAP1, POLB, NT5M, CIRBP, SYNM, CACHD1, CYTH3, CCDC174, HCCS, FNBP1, FBXL20, CNN1, CD83, DCTN6,
FADS1, DNAJB5, CREB3L2, M1AP, LMLN, SMARCAL1, TTC8, EXOC6B, DLX2, EVI5L, CHST15, KCTD2, POMK, GAS6, SOCS2, TRMT1L, STIMATE, FAM228B, APOBEC3C, YIPF1, UFSP2, STC2, FKBP1B, CSGALNACT2, PIP5K1A,
DTX3, MORN4, PARVB, SPMIP4, WBP1, ZNF410, ZNF512B, SEL1L, OLFML2A, TECPR2, TNFRSF10C, AEBP1, GABARAP, EXD2, DNASE2, PTPRS, GNPDA2, MIR635, AKR1B1, GPR161, HADHA, GADD45B, CALCOCO2, ADGRL1, AZIN2,
SIRT4, ATG14, OXCT1, RASL11B, FBXO2, TFIP11, LOC374443, EML5, ARHGEF10, TRIM35, SPOCD1, RFX5, GREB1L, TLR9, ACADSB, CPS1, GPR62, PRPS2, GPR162, SHOX2, MAP1LC3B, SCAMP5, SLC38A2, SLC23A2, FKBP8,
SOD1, RAF1, HCFC1R1, ZC3H14, MC1R, WRN, PIP5KL1, HMGXB4, SCARF2, APOBEC3D, ATG2B, CITED2, EPM2AIP1, ATP11C, NGDN, GRIN3A, XAB2, SLC26A2, CEP68, EXOC5, FBXO10, ACSS2, VAMP4, CCSER2, PINK1,
TCEAL4, ARNT2, MARCHF2, MAST1, BBS5, ARNT, DSTYK, NAV2, C1S, TMEM263, ABL2, HEG1, TET1, CLDND1, ATF4, NHLH1, PNRC1, TGFBR1, KLHL5, HPF1, PDHB, ARL8B, KIF3C, BTN2A2, PPP2R5B,
LCT, ZNF396, RNF7, SHANK3, MKRN2, ABHD4, MDFIC, RASSF8, NOXRED1, ZNF420, TAB3, ZNF527, SMAD4, PSTPIP2, SATB2, APBB1, RGS10, PNMA2, RNR2, ADAMTSL4, COPA, ZNF701, FGFR1, NFATC1, ARHGEF25,
CPLANE1, MAP4K4, MGAT5B, FHIP2A, PI4KB, INPP4A, TRAPPC6B, DMC1, CHN1, CSRP2, DNAJC18, H4C3, SNX6, PIM1, RND2, DYNC1LI1, C8orf58, VPS35L, PSMD4, CTSF, H4C8, CCDC25, TMEM254-AS1, AREL1, TINCR,
COL5A1, MPP1, FXR1, PDE6D, CAMK2A, ERH, AP3M2, DENND2C, SIN3B, SRRM3, FMNL3, DTL, NAA38, ITIH4, CRTAP, AGAP2-AS1, SUGP1, ZNF596, THUMPD3, SCRN2, KIAA0513, AS3MT, NDUFV3, UQCR11, H2AC20,
IL23A, H2BC18, LRP4, IFT38, GTF2F1, LOC100506023, LEPROTL1, RUSC2, DUBR, ZNF839, PEPD, TTN-AS1, MAGED2, LRRC41, RCAN1, JAZF1, ATRN, CFL2, C12orf57, BBS9, AKAP8L, ULK1, CERS4, C22orf46P, ADHFE1,
GSTM4, CDRT4, NATD1, GET1, RNASEK, COL4A4, EIF3G, PCAT6, LOC100507291, ERI1, PTPRG, SPECC1L, MGARP, SEMA4C, LINC01144, TFDP2, STAT2, SORBS3, NPC2, BAP1, XPR1, NDEL1, ZNF271P, SEPTIN1, CIBAR1,
ZNF675, ACOT9, IQCJ-SCHIP1, CYB5D2, NCKAP1L, TMEM237, CERS5, PLEKHF1, PPP1R27, PSPN, SNAPC1, TRIM46, SLC4A3, ACAP1, HIF1A-AS2, DHRS7, MDH1B, VIPAS39, PACSIN3, LOC100268168, KLHL22, SCHIP1, UNC50, ZCCHC24, MTX1,
STARD13, ZNF274, ATG7, CDS2, CHKB-CPT1B, OSMR, EIF1, GIT2, EPS15L1, DCTN1, MED6, CDK17, ZBTB10, USP11, REEP2, UROD, SMO, ANKRD6, DAPK3, RAB5A, HDGFL3, DENND5A, ZBTB47, FAM171A1, SHC4,
MAP2K4, XPO7, ZNF815P, UBB, TRPC1, TTI2, COL5A3, HIF1A, POU6F1, MAGI2, RAPGEF4, GBA1, ZNF177, WIPF1, IFNAR2, SGSM2, SNX17, PCGF6, NCOA1, ARL2-SNX15, FZD1, RAB2B, DRAM1, FKBP3, ERCC4,
MTCL2, ARHGAP17, NT5C3B, DBN1, OS9, RAB11FIP2, VEPH1, SPTSSA, C20orf204, GABBR1, PDK3, HOMER3, ACO2, FBXL5, PLEKHA2, ZNF404, LZTR1, BCAS3, RNF144A, SLC2A3, ST6GALNAC6, MPP2, ARFGAP3, DNAJC28, C1R,
RTCB, DNAJC27, FAM120C, ISCA2, JAK1, ABHD8, STRADA, SLC51A, LINC01547, BRK1, RNF185, DECR1, FBXO43, SNRK, ZNF391, RAB31, ATP5MJ, BST1, COQ5, SPARC, SUMO1P3, VN1R1, ANTXR1, PLAT, ADORA2A,
GREB1, OBSL1

Gene list: HT-29
